# PMC6472943-mmc3.xlsx-Common DEG Down Br TAM En TAM-Table S2 Related To Figure 2

Organism: Homo sapiens
Source: Enrichr library Rummagene signatures
Set type: gene sets mined from supplementary tables of open-access papers
Resource: https://rummagene.com/

Labelled down (33):
ADAMTS4 ADAMTS9 ADGRB3 APOD AUTS2 CALD1 CDH11 COL4A1 CTTNBP2 DCN EBF4 FBXL7 FCMR GJA1 HOMER2 IMMP2L JAM2 KCNAB1 LIFR LSAMP MAGI1 MCC MYRIP NEXMIF PDE9A
PRKG1 PTPN21 RAMP1 RUNX1T1 SMARCA1 TGFBR3 TTC28 ZNF704

Study: PMC6472943
